homophilic cell adhesion via plasma membrane adhesion molecules
Homo sapiens, miEAA, miRPathDB GO Biological process mature

microRNAs (2):
hsa-miR-181a-5p, hsa-miR-221-3p
